Cell type: Smooth muscle cell, Skeletal muscle
Species: Homo sapiens
Database: CellMarker 2.0
Cell Ontology: CL:0000192
Papers: A Human Skeletal Muscle Atlas Identifies the Trajectories of Stem and Progenitor Cells across Development and from Human Pluripotent Stem Cells. Cell stem cell 2020 (PMID 32396864)
Tissue: Skeletal muscle
Condition: normal

Marker genes (1):
- MYLK (myosin light chain kinase): experiment (PMID 32396864)
